# SUPT16H (SPT16 homolog, facilitates chromatin remodeling subunit)

Organism: Homo sapiens
Source: ChIP-Atlas target genes
Method: ChIP-seq peaks within 5 kb of the transcription start site, averaged over public experiments; at most 1,000 genes are listed

Genes ranked by mean peak score (41):
- PPARA (peroxisome proliferator activated receptor alpha)
- ASB13 (ankyrin repeat and SOCS box containing 13)
- PRSS41 (serine protease 41)
- EPHX2 (epoxide hydrolase 2)
- COL23A1 (collagen type XXIII alpha 1 chain)
- H2BC11 (H2B clustered histone 11)
- H2AC11 (H2A clustered histone 11)
- C5orf46 (chromosome 5 open reading frame 46)
- MTRNR2L1 (MT-RNR2 like 1 (pseudogene))
- THAP11 (THAP domain containing 11)
- NUTF2 (nuclear transport factor 2)
- CENPT (centromere protein T)
- HOXC8 (homeobox C8)
- HOXC6 (homeobox C6)
- HOXC4 (homeobox C4)
- GREB1 (growth regulating estrogen receptor binding 1)
- FRG2 (FSHD region gene 2)
- TMC4 (transmembrane channel like 4)
- RASL12 (RAS like family 12)
- MBLAC1 (metallo-beta-lactamase domain containing 1)
- RUNX2 (RUNX family transcription factor 2)
- DRC11L (dynein regulatory complex subunit 11 like)
- H2BK1 (H2B.K variant histone 1)
- MTRNR2L2 (MT-RNR2 like 2 (pseudogene))
- MSH3 (mutS homolog 3)
- DHFR (dihydrofolate reductase)
- NXNL1 (nucleoredoxin like 1)
- MTRNR2L8 (MT-RNR2 like 8 (pseudogene))
- DUX4 (double homeobox 4)
- NLGN3 (neuroligin 3)
- ARHGEF4 (Rho guanine nucleotide exchange factor 4)
- PCGF3 (polycomb group ring finger 3)
- RGPD2 (RANBP2 like and GRIP domain containing 2)
- RGPD1 (RANBP2 like and GRIP domain containing 1)
- RFLNA (refilin A)
- KANSL1L (KAT8 regulatory NSL complex subunit 1 like)
- BEST3 (bestrophin 3)
- C9orf152 (chromosome 9 open reading frame 152)
- ZFP64 (ZFP64 zinc finger protein)
- MAMDC2 (MAM domain containing 2)
- HSPA1B (heat shock protein family A (Hsp70) member 1B)
